Organism: Schizosaccharomyces pombe
Source: PomBase single-locus phenotype annotations

Genes whose perturbation gives this phenotype (8):
- emp46 (lectin family glycoprotein receptor): emp43delta (deletion, microscopy) PMID:42454989
- ent3 (ENTH/VHS domain-containing protein Ent3): ent3delta (deletion, microscopy) PMID:31341193
- isp6 (vacuolar serine protease Isp6): isp6-84 (partial_amino_acid_deletion, Not assayed or wild type, microscopy) PMID:42454989; isp6-111 (partial_amino_acid_deletion, Not assayed or wild type, microscopy) PMID:42454989; isp6-130 (partial_amino_acid_deletion, Not assayed or wild type, microscopy) PMID:42454989
- mrl1 (cation-dependent mannose-6-phosphate cargo receptor): mrl1delta (deletion, microscopy) PMID:42454989
- psp3 (serine protease Psp3): psp3-78 (partial_amino_acid_deletion, Not assayed or wild type, microscopy) PMID:42454989; psp3-162 (partial_amino_acid_deletion, Not assayed or wild type, microscopy) PMID:42454989; psp3-125 (partial_amino_acid_deletion, Not assayed or wild type, microscopy) PMID:42454989
- SPOM_SPCC126.08C (lectin family glycoprotein receptor): SPCC126.08cdelta (deletion, microscopy) PMID:42454989
- vps10 (vacuolar protein sorting receptor vps10): vps10delta (deletion, microscopy) PMID:42454989
- yos9 (putative misfolded glycoprotein sensor Yos9): yos9delta (deletion, microscopy) PMID:42454989

Further genes annotated to more specific terms (16):
abc3, fab1, gga21, gtr1, gtr2, hfl1, iml1, lam1, lam2, lam3, lam4, mip1, npr2, npr3, pib2, sea3

Phenotype: normal protein localization to vacuole
A cell phenotype observed in the vegetative growth phase of the life cycle in which the localization of a protein to the vacuole is normal (i.e. indistinguishable from wild type).
Identifier: FYPO:0007058
Synonyms: normal protein localisation to vacuole; normal protein localization in vacuole; normal protein localization to vacuole during vegetative growth
Parent terms: is a normal protein localization during vegetative growth
Child terms with annotated genes: normal protein localization to vacuolar membrane (16)
